GOBP_GLIAL_CELL_APOPTOTIC_PROCESS
Mus musculus, MSigDB 2026.2.Mm, GO biological process

glial cell apoptotic process

Exact source: GO:0034349

Members (24):
- Casp9 (caspase 9)
- Akap12 (A kinase anchor protein 12)
- Cdk5 (cyclin dependent kinase 5)
- Igf1 (insulin-like growth factor 1)
- Ccl2 (C-C motif chemokine ligand 2)
- Trem2 (triggering receptor expressed on myeloid cells 2)
- Dll1 (delta like canonical Notch ligand 1)
- Enpp1 (ectonucleotide pyrophosphatase/phosphodiesterase 1)
- Gdnf (glial cell line derived neurotrophic factor)
- Prkca (protein kinase C, alpha)
- Mapk8 (mitogen-activated protein kinase 8)
- Ptger2 (prostaglandin E receptor 2 (subtype EP2))
- Tnfrsf21 (tumor necrosis factor receptor superfamily, member 21)
- Gas6 (growth arrest specific 6)
- Cers6 (ceramide synthase 6)
- Prkcd (protein kinase C, delta)
- Rad21 (RAD21 cohesin complex component)
- Pmp22 (peripheral myelin protein 22)
- Prkci (protein kinase C, iota)
- Traf2 (TNF receptor-associated factor 2)
- Casp3 (caspase 3)
- Prkch (protein kinase C, eta)
- Trp53 (transformation related protein 53)
- Rb1 (RB transcriptional corepressor 1)
